Organism: Homo sapiens
Source: GenCC gene-disease validity submissions

Genes (1):
- CPT2 (carnitine palmitoyltransferase 2): strong (autosomal recessive, Labcorp Genetics (formerly Invitae)) PMID:600650 PMID:10090476; supportive (autosomal recessive, Orphanet)

Disease: carnitine palmitoyl transferase II deficiency, neonatal form
Identifier: MONDO:0012136
